# autosomal recessive progressive external ophthalmoplegia 1

Organism: Danio rerio
Source: Alliance of Genome Resources disease annotations
Evidence codes: IEA electronic annotation

A chronic progressive external ophthalmoplegia that has material basis in homozygous or compound heterozygous mutation in the POLG gene on chromosome 15q26.1.

Associated genes (1):
- polg (polymerase (DNA directed), gamma): implicated via orthology, IEA based on POLG (Hsa)

Identifier: DOID:0111522
Synonyms: PEOB1; progressive external ophthalmoplegia with mitochondrial dna deletions, autosomal recessive 1
Parent terms: is a Progressive External Ophthalmoplegia with Mitochondrial DNA Deletions, Autosomal Recessive
